Gene set: Congenital vertical talus, bilateral ORPHA:295203
Species: Homo sapiens
Database: Enrichr library Orphanet Augmented 2021
Set type: genes associated with a disease
Resource: http://www.orphadata.org/

Genes (101):
AC009336, ADAMTS1, ALX1, ALX4, ANTXR1, BICC1, CHST3, COL12A1, COL4A1, COL4A2, COL5A1, DLX2, DLX5, EGFLAM, EGFR, EMILIN3, EN1, ENAH, EVX2, EYA4, FBLN1, FKBP10, FKBP9, FOXC1, FOXD1,
FOXF1, FOXF2, FRMD6, GAS1, GLI2, GLIS1, GLT8D2, GNG12, GPR161, GPX8, HAND2, HOXA10, HOXA11, HOXA13, HOXA3, HOXA4, HOXA5, HOXA6, HOXA7, HOXA9, HOXB5, HOXB6, HOXB7, HOXB8, HOXB9,
HOXC10, HOXC11, HOXC13, HOXC4, HOXC5, HOXC6, HOXC8, HOXC9, HOXD1, HOXD10, HOXD11, HOXD12, HOXD13, HOXD3, HOXD4, HOXD8, HOXD9, HSPA12A, KIF7, KIRREL1, LAMB1, LOX, LRCH2, LRIG3, MID1,
MOXD1, NR2F1, NR2F2, OSR2, PABPC4L, PITX2, PLAT, PLS3, PRDM6, PTPN14, RND3, SAMD11, SERTAD4, SHOX2, SIX1, SNAI2, SYDE1, TBX18, TBX2, TBX3, TEAD1, TFAP2A, TWIST1, TWIST2, WNT5A,
ZNF503
